Gene list: transmembrane transport (GO:0055085)
Species: Danio rerio
Database: FishEnrichr library GO Biological Process 2018
Set type: genes annotated to a Gene Ontology biological process

Genes (51):
p2rx4b, glra1, p2rx3b, tsen54, chrnb3b, gabrb3, LOC798522, abcc13, gabrr2b, gabra2a, gabra4, glra4b, p2rx4a, LOC562831, abcc12, gabra5, LOC100330554, LOC101882451, gabrb4, glra4a, abcc6a, glra2, gabrr1, abcg5, gabra1,
aqp1a, p2rx3a, tap2t, chrna4b, abcc6b, si:ch211-256e16, atp6v0e2, gabrb1, slc19a2, gabrb2a, abcg1, tap1, gabrr2a, si:ch73-380n15, abcb10, chrnb3a, gabra3, abcg8, chrna2b, glra3, abcc10, gabrr3a, chrna10a, abcc8b, chrna2a,
cftr
